Organism: Homo sapiens
Source: Enrichr library ARCHS4 IDG Coexp
Set type: genes whose expression correlates most with the named gene across public RNA-seq samples
Resource: http://amp.pharm.mssm.edu/archs4

Genes (299):
PNMA3, RTN4, THRA, SCD5, NRSN2, ST8SIA3, ZNF365, CPNE6, HPCA, BTBD8, LGI3, HPCAL4, ATP1B1, SH3GL2, RCAN2, LYNX1, NPTXR, RAB3A, DCLK1, NGEF, SPARCL1, NAP1L3, STXBP1, PACSIN1, AGAP2,
SYNGR3, YWHAH, CALM3, CTNND2, SULT4A1, TTLL7, SERINC1, IDS, NAPB, PRKCE, KCNJ4, PNMA8A, PSD, QDPR, CNKSR2, NDRG4, GNAO1, YWHAG, SLC17A7, PVALB, ATP2B3, GPRASP1, SLC4A10, CACNA1G, CAMK2N1,
BMERB1, RUNDC3A, CACNG3, GALNT17, KCNQ2, ADAM11, SPRYD3, DIRAS1, RTN1, ATP6V0E2, RAPGEF4, TRIM2, CA11, CALY, NAP1L2, FAM163B, CAMKK1, OLFM1, SOWAHA, KCNMA1, SCAMP5, MAPK8IP1, LONRF2, PPP2R2C, KCNC2,
CLSTN3, PWWP3B, RASGRF1, MAPT, TMEM59L, SLC6A17, SLC22A17, NRXN2, SMIM43, TRIM9, ALDOC, PREPL, PRNP, CLSTN1, SYNPR, DDN, CORO2B, DKK3, LRTM2, SYN2, CABP1, PNMA8B, OPCML, NDFIP1, SV2A,
GRIN1, GABRG2, ATRNL1, MAP1A, SEPTIN3, TEF, SYN1, PSD3, DYNC1I1, NSF, CASKIN1, CADM2, KCNT1, CALM1, CNTNAP1, TSPAN7, TMEM179, B3GAT1, KCNA1, MTURN, ANK2, RBFOX1, SYT1, CHD5, SVOP,
RAB6B, FAM131B, UNC13A, TTBK1, STX1A, VAMP2, SLC6A7, PLPPR4, SNAP91, KCNS2, BRSK1, NCS1, UNC5A, CDH22, SCN8A, SCN2A, PCDHGC5, DIRAS2, KCNH1, SERPINI1, RAP1GAP, CEND1, PHYHIP, DNM1, JPH3,
IGIP, ITPR1, RP5-1187M17.10, ASPNAT, STX1B, SYT16, STXBP5L, FBXO2, CPLX2, IQSEC3, CLCN4, KCNIP4, HCN2, PIANP, ATP6V1G2, GDI1, ARNT2, CNTN1, NPTN, GABBR1, CLIP3, TMEM130, CREG2, MAPK8IP2, FRRS1L,
CA8, DLG2, HAPLN4, BSN, TMEM151A, TPPP, RHBDD2, CPLX1, KCNK1, PTPRN2, SNCG, APLP1, GPRC5B, TUBB4A, SYNJ1, DLG4, KCNAB1, GAS7, NCDN, RTN3, MAPRE3, CLVS2, GABBR2, KIF1A, ACSL6,
GRM5, TMEM151B, SPOCK1, NALCN, SYNGR1, DNAJC6, KIAA1549L, ENC1, MYRIP, CPE, APBA1, PDZD4, KIAA0513, CCK, ADAM22, ADAM23, NECAB1, GRIA3, SLC24A2, SYT11, KCNA2, PRKAR1B, GRM1, JPH4, SNAP25,
GPR158, CADM3, NPTX1, VXN, TMOD2, SCG3, PNMA2, KCNC1, GRIN2A, KCNJ9, CHRM1, ENO2, PRRT1, ADORA1, SLC8A2, ADGRB2, ADCY1, SCN2B, CAMK2A, KIF5A, SEPTIN5, HTR5A, RPH3A, SNPH, PCSK1N,
SPTBN4, HSPA12A, SNCB, AK5, ELMOD1, PEX5L, PRKCZ, GRIA2, KCNS1, GABRA4, PRKCG, DNM3, KNDC1, CAMK2B, MAGEE1, SEZ6L2, FAIM2, KIF3C, PHF24, MICU3, ARHGDIG, SYP, SV2B, APBB1, SLC1A2,
SLC12A5, CDK5R2, PPP3R1, CHN1, B4GAT1, RGS7BP, KCNH3, C11orf87, RIMS3, ATP1A3, SHC3, TCEAL6, GABRD, FRMPD4, ATP9A, DOCK3, VSNL1, SEZ6L, ATP2B2, DLGAP1, PTPRN, EPB41L3, NRCAM, NRGN

Gene set: GLRB IDG ionchannel ARCHS4 coexpression
